complement deficiency
Danio rerio, Alliance of Genome Resources disease annotations

A primary immunodeficiency disease that is the result in a mutation of a gene encoding one of the thirty complement system proteins, produced predominantly in liver, which function to defend against infection and produce inflammation.

Identifier: DOID:626
Synonyms: complement deficiency disease; hereditary complement deficiency disease; inherited complement deficiency disease; inherited complement deficiency diseases
Parent terms: is a primary immunodeficiency disease
Child terms with annotated genes: complement factor I deficiency (1); C1 inhibitor deficiency (1); complement component 4A deficiency (1); complement component 4B deficiency (1); complement component 6 deficiency (1); complement component 7 deficiency (2); type I complement component 8 deficiency (1); type II complement component 8 deficiency (1); complement component 9 deficiency (1); atypical hemolytic-uremic syndrome (18); X-linked properdin deficiency (2); complement component 5 deficiency (1); complement component 3 deficiency (7)
Evidence codes: IEA electronic annotation

Associated genes (7):
- c1s.1 (complement component 1, s subcomponent .1): implicated via orthology, IEA based on C1S (Hsa)
- bfb (complement component bfb): implicated via orthology, IEA based on CFB (Hsa)
- cfb (complement factor B): implicated via orthology, IEA based on CFB (Hsa)
- c1s.2 (complement component 1, s subcomponent .2): implicated via orthology, IEA based on C1S (Hsa)
- cfd (complement factor D (adipsin)): implicated via orthology, IEA based on CFD (Hsa)
- cfbl (complement factor b, like): implicated via orthology, IEA based on CFB (Hsa)
- serping1 (serpin peptidase inhibitor, clade G (C1 inhibitor), member 1): implicated via orthology, IEA based on SERPING1 (Hsa)

Further genes annotated to more specific terms (25):
adamts13 c3a.1 c3a.2 c3a.3 c3a.4 c3a.6 c3b.1 c3b.2 c4b c5 c6.1 c7a c7b c8a c8b c9 cfh cfhl1 cfhl2 cfhl5 cfi cfp im:7151449 si:ch73-237c6.1 thbd
